# spermine transmembrane transporter activity

Organism: Saccharomyces cerevisiae S288C
Source: Gene Ontology annotations
Aspect: molecular function
Evidence codes: IBA biological aspect of ancestor; IDA direct assay; IMP mutant phenotype

Enables the transfer of spermine from one side of a membrane to the other. Spermine is a polybasic amine found in human sperm, in ribosomes and in some viruses, which is involved in nucleic acid packaging. Synthesis is regulated by ornithine decarboxylase which plays a key role in control of DNA replication.

Genes annotated directly (4):
- TPO1 (polyamine transporter TPO1): enables, IMP PMID:11171066; IDA PMID:15637075; IMP PMID:15637075; IMP PMID:9920864
- TPO4 (Tpo4p): enables, IMP PMID:11171066; IBA
- TPO3 (spermine transporter): enables, IMP PMID:11171066; IBA
- TPO2 (spermine transporter): enables, IMP PMID:11171066; IBA

Identifier: GO:0000297
Parent terms: is a polyamine transmembrane transporter activity
